# TCR signalosome

Organism: Sus scrofa
Source: Gene Ontology annotations
Aspect: cellular component
Evidence codes: IBA biological aspect of ancestor; IEA electronic annotation

A multi-protein complex containing at least the T-cell receptor complex and the LAT (linker for activation of T cells) scaffold protein. Also contains a variety of signaling proteins including co-receptors, kinases, phosphatases and adaptors such as CD8. Connects events on the plasma membrane to distal signaling cascades to ultimately modulate T cell biology.

Genes annotated directly (3):
- LCP2 (lymphocyte cytosolic protein 2): part of, IBA; IEA
- LAT (linker for activation of T cells): part of, IBA
- ITPR1 (inositol 1,4,5-trisphosphate receptor type 1): part of, IEA

Identifier: GO:0036398
Synonyms: LAT signalosome; linker for activation of T cells signalosome
Parent terms: is a protein-containing complex
